tra2b
Danio rerio, FishEnrichr library GO Biological Process 2018

Set type: genes annotated to a Gene Ontology biological process

Genes (9):
rbm42 sf3b4 celf5a dazap1 srsf5b srsf10a celf5b srsf10b tra2a
